GO term: negative regulation of locomotion involved in locomotory behavior
Species: Rattus norvegicus
Database: Gene Ontology annotations
Description: Any process that decreases the frequency, rate, or extent of the self-propelled movement of a cell or organism from one location to another in a behavioral context; the aspect of locomotory behavior having to do with movement.
Identifier: GO:0090327
Parent terms: is a negative regulation of locomotion; is a negative regulation of behavior; is a regulation of locomotion involved in locomotory behavior
Regulates: negatively regulates locomotion involved in locomotory behavior
Aspect: biological process
Evidence codes: IMP mutant phenotype; ISO sequence orthology

Genes annotated directly (4):
- Arrdc3 (arrestin domain containing 3): acts upstream of or within, ISO
- Mecp2 (methyl CpG binding protein 2): involved in, IMP PMID:27313794
- Dbn1 (drebrin 1): involved in, IMP PMID:15140563
- Ghsr (growth hormone secretagogue receptor): involved in, IMP PMID:19931319
